Set: RC complex during G2/M-phase of cell cycle
Species: Homo sapiens
Database: Harmonizome dataset CORUM Protein Complexes
Link: http://mips.helmholtz-muenchen.de/genre/proj/corum/complexdetails.html?id=1005
Set type: protein complex
Association: protein-protein complex associations from curated complexes
Measurement: association by literature curation

Genes (13):
RFC1, POLD1, RPA2, RPA1, RPA3, PARP1, CDK1, CCNB1, POLA1, POLE, CCNA2, RFC2, TOP1
